Extracellular signal-regulated kinase 5 (ERK5)
Therapeutic Target Database, patented-recorded target

Gene: MAPK7
Synonyms: PRKM7; Mitogen-activated protein kinase 7; MAPK 7; MAP kinase 7; ERK-5; Big MAP kinase 1; BMK1; BMK-1
Class: Kinase
EC number: EC 2.7.11.24
Function: The upstream activator of MAPK7 is the MAPK kinase MAP2K5. Upon activation, it translocates to the nucleus and phosphorylates various downstream targets including MEF2C. EGF activates MAPK7 through a Ras-independent and MAP2K5-dependent pathway. May have a role in muscle cell differentiation. May be important for endothelial function and maintenance of blood vessel integrity. MAP2K5 and MAPK7 interact specifically with one another and not with MEK1/ERK1 or MEK2/ERK2 pathways. Phosphorylates SGK1 at Ser-78 and this is required for growth factor-induced cell cycle progression. Involved in the regulation of p53/TP53 by disrupting the PML-MDM2 interaction. Plays a role in various cellular processes such as proliferation, differentiation and cell survival.

Drugs by highest clinical status
Patented: PMID26924192-Compound-30 (inhibitor); PMID26924192-Compound-32 (inhibitor); PMID26924192-Compound-33 (inhibitor)
Investigative: XMD8-92 (inhibitor)
